hyperpigmentation
Homo sapiens, Harmonizome dataset GeneRIF Biological Term Annotations

excess of pigment in any or all tissues or a part of a tissue (Mammalian Phenotype Ontology, MP_0001188)

Set type: biological term
Association: gene-biological term associations from literature-supported statements describing functions of genes
Measurement: association by literature curation

Genes (10):
- FGF7 (fibroblast growth factor 7)
- MYO5A (myosin VA)
- HPSE (heparanase)
- KIT (KIT proto-oncogene, receptor tyrosine kinase)
- FGFR2 (fibroblast growth factor receptor 2)
- MC1R (melanocortin 1 receptor)
- EDN1 (endothelin 1)
- SLC29A3 (solute carrier family 29 member 3)
- TP53 (tumor protein p53)
- KITLG (KIT ligand)
